Uhmk1
Mus musculus, miEAA, NPInter mature

microRNAs (19):
- mmu-miR-103-3p
- mmu-miR-107-3p
- mmu-miR-148a-3p
- mmu-miR-148b-3p
- mmu-miR-152-3p
- mmu-miR-15a-3p
- mmu-miR-15b-3p
- mmu-miR-16-1-3p
- mmu-miR-1907
- mmu-miR-195a-5p
- mmu-miR-195b
- mmu-miR-223-3p
- mmu-miR-322-3p
- mmu-miR-421-3p
- mmu-miR-497a-5p
- mmu-miR-503-3p
- mmu-miR-6342
- mmu-miR-6353
- mmu-miR-6419
